Organism: Homo sapiens
Source: Harmonizome dataset GO Biological Process Annotations 2015
Set type: biological process

Genes (13):
SLC12A2, AQP1, SLC23A2, P2RY6, BEST1, P2RY4, RHCG, RHBG, CFTR, GPLD1, SLC26A6, SLC23A1, CXADR

Set: transepithelial transport
The directed movement of a substance from one side of an epithelium to the other. (Gene Ontology, GO_0070633)
Link: http://amigo.geneontology.org/amigo/term/GO:0070633
